Organism: Sus scrofa
Source: Gene Ontology annotations
Aspect: biological process
Evidence codes: IBA biological aspect of ancestor; IEA electronic annotation

Genes annotated directly (4):
- CENPC (centromere protein C): involved in, IEA; IBA
- CENPW (centromere protein W): involved in, IEA; IBA
- CENPA (centromere protein A): involved in, IBA; IEA
- MIS12: involved in, IBA; IEA

Genes annotated directly: involved in, IEA (8):
CENPE, CENPH, CENPK, CENPO, CENPT, CENPX, POGZ, SUGT1

Genes annotated directly: involved in, IBA (8):
- A0A287B5T7
- A0A287BKF7
- A0A4X1U928
- A0A8W4FKF4
- A0A8W4FM65
- DLGAP5 (DLG associated protein 5)
- F2Z5K9
- H3-3A (H3.3 histone A)

Further genes annotated to more specific terms (6):
- OIP5 (Opa interacting protein 5)
- CENPN (centromere protein N)
- HJURP (Holliday junction recognition protein)
- MIS18A
- CENPP (centromere protein P)
- CENPI (centromere protein I)

GO term: kinetochore assembly
The aggregation, arrangement and bonding together of a set of components to form the kinetochore, a multisubunit complex that is located at the centromeric region of DNA and provides an attachment point for the spindle microtubules.
Identifier: GO:0051382
Parent terms: is a kinetochore organization; is a protein-containing complex assembly; is a membraneless organelle assembly
Child terms with annotated genes: CENP-A containing chromatin assembly (7)
